Organism: Caenorhabditis elegans
Source: Gene Ontology annotations
Aspect: biological process
Evidence codes: IEA electronic annotation; IGI genetic interaction; IMP mutant phenotype

Genes annotated directly (19):
- bet-1 (Bromodomain-containing protein bet-1): involved in, IGI with ced-4, smo-1, ced-3, smo-1 (happens during WBls:0000060) PMID:24285704; IGI with smo-1 PMID:24285704; IMP (occurs in muscle cell; has input myo-3) PMID:24285704
- ced-3 (Cell death protein 3 subunit p17): involved in, IGI with smo-1, bet-1 (happens during WBls:0000060) PMID:24285704
- ced-4 (Cell death protein 4): involved in, IGI with smo-1, bet-1 (happens during WBls:0000060) PMID:24285704
- clp-1 (Calpain clp-1): involved in, IMP PMID:22253611; IMP PMID:22479198
- dyb-1 (Dystrobrevin-1): involved in, IMP PMID:12062255; IEA
- dyc-1 (Dystrophin-like protein 1): involved in, IMP PMID:10996789
- dys-1 (Dystrophin;Dystrophin-1): involved in, IMP PMID:9933302; IEA
- egl-15 (Myoblast growth factor receptor egl-15;receptor protein-tyrosine kinase): involved in, IGI with smo-1, bet-1 (happens during WBls:0000060) PMID:24285704
- pat-2 (Integrin alpha pat-2): involved in, IMP PMID:22253611
- pat-3 (Integrin beta pat-3): involved in, IMP PMID:22253611
- pat-4 (Integrin-linked protein kinase homolog pat-4): involved in, IMP PMID:22253611
- pat-6 (Paralyzed arrest at two-fold protein 6): involved in, IMP PMID:22253611
- smo-1 (Small ubiquitin-related modifier): involved in, IGI with ced-4, bet-1 (happens during WBls:0000060) PMID:24285704; IGI with ced-3, bet-1 (happens during WBls:0000060) PMID:24285704; IGI with egl-15, bet-1 (happens during WBls:0000060) PMID:24285704; IGI with sur-7, bet-1 (happens during WBls:0000060) PMID:24285704; 2 more
- stn-1 (Syntrophin-1): involved in, IMP PMID:14499607
- sur-7 (SUppressor of activated let-60 Ras): involved in, IGI with smo-1, bet-1 (happens during WBls:0000060) PMID:24285704
- unc-112 (Protein unc-112): involved in, IMP PMID:22253611
- unc-52 (Basement membrane proteoglycan;Basement membrane-specific heparan sulfate proteoglycan core protein;Ig-like domain-containing protein): involved in, IMP PMID:22253611
- unc-70 (Spectrin beta chain): involved in, IMP PMID:10811831
- unc-97 (LIM domain-containing protein unc-97): involved in, IMP PMID:22253611

GO term: muscle cell cellular homeostasis
The cellular homeostatic process that preserves a muscle cell in a stable functional or structural state.
Identifier: GO:0046716
Parent terms: is a cellular homeostasis
